# MicroRNA MIR379 family

Organism: Homo sapiens
Source: HGNC gene groups

References: PMID:24126940, PMID:27504472.

Members (5):
MIR1197, MIR379, MIR380, MIR411, MIR758

Identifier: HGNC group 1770
Parent terms: subgroup of MicroRNAs (MIR)
